T-cell surface glycoprotein CD1a (CD1A)
Therapeutic Target Database, successful target

Gene: CD1A
Synonyms: hTa1 thymocyteantigen; hTa1 thymocyte antigen; T-cell surfaceantigen T6/Leu-6; T-cell surface antigen T6/Leu-6; CD1a
Class: Immunoglobulin
Function: Antigen-presenting protein that binds self and non-self lipid and glycolipid antigens and presents them to T-cell receptors on natural killer T-cells.

Drugs by highest clinical status
Approved: Antithymocyte globulin (binder)
Phase 1: PF-07242813
